Set: NR2F6
Species: Homo sapiens
Database: Harmonizome dataset JASPAR Predicted Human Transcription Factor Targets 2025
Description: nuclear receptor subfamily 2, group F, member 6.  (NCBI Entrez Gene Database, 2063)
Link: https://ncbi.nlm.nih.gov/gene/2063
Set type: transcription factor
Association: target gene-transcription factor associations predicted using known transcription factor binding site motifs
Measurement: association by computational motif search

Genes (2500):
TRPM4, H4C15, NCAPG2, H3C7, PAGE4, KCNJ14, HRNR, DHRSX, GRK2, OPN1MW3, TPPP2, ASS1, EGFL7, SLC39A13-AS1, DKKL1, ZBED1, MRPL37, REXO2, USP9Y, ZFPM1, APOA5, MATN1, LRRC10, SLC25A2, STEAP3,
PRICKLE1, PROC, SFTPA2, SLC6A20, STH, PTPRU, LRP5, CD9, KLK6, KLK8, NT5C1B-RDH14, SULT2B1, OR8B4, TMEM53, ARMH1, OGFR, GPIHBP1, PTPMT1, ORMDL3, UROC1, SIRPG, ERLN, ZFR2, POTEB3, CHORDC1,
TSPY10, P2RY6, SULT1A3, TCF7L2, SERPINH1, MED12, NAT8, MUS81, ADGRG5, FASTKD1, AGBL4, ELAVL4, ETDC, CFAP157, SLC38A1, SHARPIN, GFRA2, MPZ, OR8B12, OR2D2, TMEM205, KRT16, PITX2, IL25, EXOC3L2,
ATG2A, SPATA17, PCM1, SEC14L1, TMEM239, KCNJ5, NPM2, HRCT1, SPNS1, CCL15, SULT4A1, LHFPL5, ZPLD1, ZNF181, PYGM, ABCC3, EID3, PRKCSH, ZNF395, TLR5, PPP3R2, SLC6A8, ATOH8, TEK, ARHGAP30,
DUSP13B, HTR1B, EDC4, TRAF3IP2, MOGAT3, DPP8, SMIM29, EPX, UBE2S, PROP1, DNAJC5, BLOC1S5, SEH1L, IL10, EIF4EBP3, IL36A, VMA21, OR2AT4, VBP1, SAR1B, SNAP23, ZNF106, DGAT2L6, RETNLB, BOC,
CRIPTO3, EPB41, KCNMB3, MECR, ISLR, MAPK13, H2AB2, EPHA1, KIF20B, SAA2, TTLL10, STK4, STRIT1, MIX23, OR5W2, APLP2, ADD1, CALML6, OR51S1, DNAAF2, TRIM26, ALDH3A2, DDX43, SLC35B3, ETFB,
DSG2, ZNF547, H2BC4, NPIPA2, CD320, GMNN, ANXA8L1, TBPL1, RASA4, PRLHR, SOX10, CLDN24, OR51T1, DNAJC14, ZGPAT, MYL6B, DEFA1B, DEFA1, DYNC2LI1, SULT1A4, GAGE2E, ICMT, KLC3, GUCA1B, TSSK6,
LDHD, SLC7A10, DYNLT4, DISP3, GAST, SCYL3, NT5E, CDK16, RAB3D, RPL34, QRICH2, MOCOS, PTPN1, LORICRIN, SLC38A3, WDR73, POTEC, SYNDIG1, RBM15, PTGER3, R3HDML, OR56A4, SASS6, RBM3, FNDC8,
KCTD2, BEND2, TPSG1, NOTCH3, COQ8A, RDH16, KRT81, OR2I1, PON3, RAB43, TBC1D28, KATNAL1, HEATR5B, GPATCH11, DLK1, MAP7D1, EOLA1, GP9, RBAK-RBAKDN, TXN2, SHCBP1, ANKIB1, OS9, TMEM147, PINX1,
NUP205, BCL11B, TARP, ATP1B3, NUP155, G6PC1, MAGEA2, TIRAP, HERPUD2, NINJ2, MASP2, SIGLEC5, USP17L3, USP17L2, USP17L8, TSPYL4, GNAI3, ZC3H6, NKG7, SDF4, DOK7, ETV5, SBDS, EEF1AKMT3, NSD1,
PDK3, SMIM1, SULT1A2, KRT24, VWA3A, NCF2, CNRIP1, CHAD, LAPTM5, ODF1, COL20A1, XAGE1A, EMILIN1, SLC16A1, HSPB9, RFC4, CES3, NANOS2, CCDC136, ST3GAL5, CLTA, SIGLEC16, TIMM10, FAM167B, MYL12A,
SPAAR, MMACHC, DDIAS, DUSP29, CIPC, SPATA19, OR1A2, LCAT, MAGEA9B, CSF1, OR52I2, CLEC2L, CHAC2, SIGLEC7, ETV3L, MAGEE2, BOK, HNF1A, SACK1E, MYCN, PHLDA1, REM1, SRPK3, ZNF276, DKK1,
VCY1B, PXMP4, NIPSNAP1, CBX8, PGAP1, CSHL1, OR52M1, RNF123, PGAP6, GARIN3, PIAS1, SGPL1, PGAM4, FRMPD2, SNTN, ZBTB7B, BUB1B, RNF207, KCNN4, ITLN2, BEX2, LIM2, ERLIN2, THOC6, CSNK1A1L,
AUNIP, SLC4A2, LCE3A, CYRIB, PRDM4, STMN1, KPLCE, SLC27A5, SMR3B, CELA3A, IGFN1, ODF2, GNG3, MBD6, TBC1D24, IFIT3, WFIKKN1, TSSK1B, OR1A1, CXCL3, HIP1R, TREH, ADCY2, SYNE4, OR11H1,
OR11H12, FAM120AOS, CEACAM6, SNAI3, KRTAP7-1, TEKT3, CPAMD8, CFB, TWF2, TEX35, PPP6R3, PTGDS, HPX, CELF1, NDUFS3, GH2, ETF1, FLT3, SLC29A3, GH1, SLTM, PXMP2, CDK5RAP2, SLC18A2, PSG6,
FSIP2, TRIM54, STX18, GATD1, ARHGEF16, SERPINC1, DCLRE1A, NHLRC2, GABRA6, BFSP2, ITGAV, OGFOD1, MTCL1, XAGE3, FBXW2, ITM2B, SLC16A6, CYP4X1, CYP27B1, NXNL2, VSIG8, TAS2R41, CBLN1, SACK1H, KEL,
PFN1, ZNF212, RASA4B, RSPO4, BLVRA, MGAT4D, POLR3H, ZFP91, LPXN, EIF3B, FEZF1, CALHM1, SLC4A10, KBTBD4, CRYBA1, OBP2B, ZNF648, SOCS2, GOLGA8J, LRRC9, PRAMEF10, TBC1D17, HLA-C, SLC38A6, TRMT5,
CLSTN1, ALPK1, TMEM95, UBE2E3, SYNGAP1, JAK3, MIOS, SLC44A4, ARHGEF7, GRIFIN, REM2, SERPINA6, CT47C1, NEFL, GPR148, CDON, MRPL47, NDUFB5, FAM222B, DCAF6, GOLGA3, CCDC85A, CCNYL1, SELENOP, SEC11C,
MMP2, KIF16B, NDUFA13, IQCC, KLF9, ALKBH1, SLIRP, KRT17, MPPED1, TTC9, CCL13, OR4F17, SLC13A4, GPR142, BZW1, SMLR1, ATG16L1, TIFA, SMIM21, SLC35E3, ZNF112, CERS3, GPKOW, SLC46A3, GSTM3,
SLC6A2, SLC47A1, SLC9A5, HSD17B2, MUC5B, LANCL3, LARP1B, KRT79, XG, ENTPD3, LEFTY1, ENTPD7, SEPHS2, TFR2, KRT19, MAZ, PSME3, CLASP1, TRAF6, RAG1, ZNF805, TBATA, EHBP1, KCNK4, AGAP6,
PPP2R5B, SIRT5, TELO2, FMNL1, LCK, TMSB15C, KIAA0408, HDAC6, STRA8, HMGB3, IL33R, IL18R1, OR5F1, TBX21, RBM4, PPEF1, BANK1, SLC25A37, HRC, CD3D, BLTP3B, PALM3, LILRB5, CHPT1, HADH,
RAP2C, NID2, NUDT12, DKK4, IFIT1B, NOXRED1, IL9R, ZNF141, SLC46A2, DLST, RASSF4, CLCN6, FABP3, ENAM, GPD1L, GOT2, DHX34, SMIM41, FMNL3, TREML2, POLR1A, CAVIN1, IL27, RNF138, DNAJC11,
CCDC146, MUC12, PFKFB4, TMEM236, LRRC25, ZNF296, EPAS1, OR10K2, WDR97, SLC6A18, IMPG1, IL38, VSX2, OR13J1, NMT1, IGLL1, TRMT13, NOP16, FREY1, DCLRE1C, CD1D, CELA1, TRIM40, NHLRC1, ELF3,
GPR146, TATDN1, SFXN3, FBL, BATF, AKT1, MTERF2, ADCYAP1R1, MYOG, GMPPA, EXOC3L4, IL36B, CLEC4F, SLC22A11, VAV3, RNASE1, SLC22A24, CHRDL1, CAPN10, PIP5K1C, SCIMP, IL36R, RBPJ, BTN3A3, SLC6A4,
PHF20L1, SACS, TMEM82, NAA16, ZNF160, CRIP2, NECTIN4, HOXA6, OR5H2, FIGNL1, SNAPC5, GPR55, TCEAL6, RGS2, CREB3L4, IL3RA, CASKIN1, AAGAB, RAD51D, ZNF185, C1S, FMOD, FRMD8, DDX5, ZNF862,
CCDC43, RNASE12, UPK2, CDK5RAP3, SOAT2, ESRRA, NTMT1, DDX50, OR4K14, USP50, DEFB121, SPSB3, OBSCN, BECN1, CYBA, ZNF439, CXCL2, GPT, NDUFB9, TRIM6-TRIM34, CHCHD10, HLA-DMB, PABPN1L, GEMIN7, TAOK2,
HIBADH, PDRG1, GCM2, HBZ, TMEM41B, NPS, PTAR1, RXFP1, ZNF607, TAF15, SERPINA12, PLPP5, EFHC1, KRIT1, OR11H6, NDUFB7, CFAP54, SLC9C1, SBK2, UNC45B, KCTD10, UBE3B, DGKK, RAD54B, ZNF14,
MARVELD3, INPP5K, PCYT1A, RAB3IL1, EGFR, TINAG, SLC39A7, IL17F, EVC2, FSHR, SFTPB, FAAP100, TBCEL, LINC02854, RERG, GCGR, GJD3, GPRIN1, CD300LG, SBF2, OR51E1, LGR6, RASGRP4, SH2D3C, SMR3A,
PEMT, C1QTNF8, NPY4R2, OTX1, OR52N5, MID1IP1, INTS3, PIKFYVE, MCUR1, HSBP1L1, NDUFA6, LAIR1, CFAP141, ZNF496, ARPC4-TTLL3, CXCR5, LRIF1, RORA, PNMA6A, ISG20L2, METTL25B, DIDO1, SRFBP1, OR6P1, SLBP,
AIFM2, SYTL4, HCRT, PRKCA, OLFML3, P2RX4, TRAPPC3, KICS2, TGM7, KLHDC9, SIGLEC14, MAP1LC3B, SLC4A1, GJB3, YWHAB, EIF2B3, PLPPR3, SNX8, HSD17B14, ADAMTSL5, EEF1AKMT4-ECE2, MED12L, GRIA1, AKR1E2, PLXNB3,
OFD1, ZDHHC23, RSL24D1, TBC1D3I, SLC52A3, OR52B6, SDSL, TACR1, SLC23A1, LCE1B, PAPOLA, ANAPC11, LGALS3, DEFB116, BDH1, LZTS1, MAGEC2, ADPRM, POMGNT1, TRAF1, GADL1, CDH17, TNNI3, ARHGEF37, SYT8,
TEX30, ST6GALNAC6, NRAS, SIRT2, TMEM139, ZFAND6, SLC36A3, CTNNA1, ESPNL, MXD3, DHDDS, NAGLU, PAX4, TNF, MOGAT2, PYCARD, MYORG, MAP4, CXXC5, KRTAP2-2, IFI27, ITGB1, TDP1, ZNF454, PRTN3,
SMCO3, POLR2J3, TEX13B, CCDC6, CT47A7, CT47A4, CT47A3, CT47A2, CT47A1, CT47A9, CT47A8, CT47A6, CT47A5, CT47A12, CT47A11, CT47A10, MFSD12, GAPVD1, ZNF583, FUT2, FITM1, UBXN10, TMEM69, GPBP1L1, FAM216A,
NPPC, LTC4S, CTXN3, FLII, CT45A10, OR6T1, ERVV-1, RCAN1, SAMD10, GALNT11, LEPROT, DSE, NAIP, CPA2, RALGPS1, CAVIN3, WFDC10A, GALNT15, PLEKHB1, AMPD2, NOL10, SNX18, PSMB2, ZNF689, THAP5,
PNPLA8, TRIM35, ADAMTS20, HSD17B4, CLCNKB, MAGEB1, MISP, RARG, CLPS, ARHGAP22, CA14, RLN3, EFCAB3, MUC17, SULT1A1, TLDC2, CLIC3, RAB6C, UQCRC2, ARAP1, GRXCR2, ABHD8, MYO7B, WDR4, NDUFV3,
GZMB, MIA3, ZNF501, NKX2-4, PCDHGA8, ENSA, RAB41, USP19, CSF3, ATG9B, GOLGA8H, RFFL, ABCG5, ATP11C, SLC38A10, FCRL6, ZNF470, NKPD1, ZNF24, PLA2G6, PPARG, GFPT2, TEX50, FRY, PLPPR2,
HDGFL2, SPAG5, AGAP2, ZNF835, PFKFB2, RPS6KB1, TUBD1, LRRC31, TMEM8B, HAX1, MT3, MLF2, LCN9, PLCG1, NOBOX, SAXO2, EFL1, TCEAL5, IRX6, NDUFAF4, RAD50, PRPF38B, STAMBPL1, CACYBP, STAB1,
LAMP5, IFNA2, BLCAP, OPN1SW, LRTM2, PPFIBP2, DLGAP5, NLRC3, MAP3K8, THUMPD2, LMNB2, RETSAT, TNNI2, KCNA7, CD160, DEFB4A, DNAJC18, SIGLEC11, C1QB, CFHR5, TMEM138, ZNF593OS, ARHGAP9, ZNF491, OR4C5,
PPIH, DMRTC1, SPINT4, KLHL34, FOXP3, INHBE, TRPM1, CAVIN2, PEX7, PRAMEF11, KIF26A, TYW1B, NEK3, MMAB, MSS51, NCR3LG1, APOBEC3H, CCNB1IP1, SEMG1, VWCE, UGT2B10, FBXL6, TMEM86A, NKIRAS1, RETREG3,
METAP2, DUSP13A, GJC3, GPR4, ARHGDIA, MAGEB17, MSMB, ALDH1A2, RASSF6, SERPINA7, SNX17, EIF2B4, CCDC166, RBM24, LCN2, TMIE, STAT5B, ITGB7, UMPS, HELB, SPHKAP, CARD16, MEA1, CCDC194, ZNF727,
RIBC2, SMC1B, OR2T33, ZNF567, SYT14, MTMR9, BPIFC, NOTUM, SMIM35, SETD1A, SLC2A4, CRK, PITPNB, KRT86, CYP2S1, ENDOV, SLC7A5, ICAM1, HADHA, MCTS2, CREBRF, YIPF7, CCL27, HPCA, CD274,
STPG1, OR10AD1, AQP6, S100A11, FAM174B, KRT4, ERAP1, WDR24, DGCR2, USP35, KCTD21, CDKL4, KCNJ1, TBC1D7, GAS2L3, GCNT7, SLC2A7, CCR7, POM121L2, CNDP2, CD48, ZNF630, PCDHB11, KRT77, FAM3D,
CPLX3, MAST4, ATP6V0B, GIPC1, PRKG2, TRABD, RPL39L, CIMIP1, RAX, APOA2, LEFTY2, CHRNA3, FES, KLK2, TMEM144, TGM6, TLK1, PGBD4, NKX3-2, MAGIX, GOLGA8T, GOLGA8Q, GOLGA8N, CYP2C19, GSK3A,
NAPRT, DBR1, XCL1, SGCZ, TVP23A, PUF60, CXCR3, PYDC1, GALNT8, CSH2, CSH1, TSNARE1, LHFPL7, UBA3, ITIH3, UBA7, TMEM151B, FGF22, ZC3H11B, LIMD1, MUC13, ABCB11, ACADS, FGF5, IRF6,
CLK3, FAR1, COL26A1, CCL4, RPL27, IGFL1, NPIPB6, CRABP2, SRC, SLC7A13, PPP2CA, ERICH6B, ASCC1, ELAVL1, PIERCE1, TRPS1, ZNF75A, MTARC2, KCTD15, RSPH10B2, ADIG, CREB3L3, CYTH1, ARHGAP1, ABHD16B,
UBASH3B, SPMAP1, NOL6, VPS9D1, PSTPIP2, NPIPA8, GJB4, ATAT1, TAF6, CMSS1, ITGA6, BLOC1S2, FOSL2, ELP3, TBC1D8B, CES2, CIAO2B, MEGF8, WASL, PNKP, PHF19, GPS1, SHC3, CLUH, ZNF562,
PGA3, SLFN11, TIMM17A, SHMT1, SDCBP2, SSC4D, USP48, MPRIP, FKBP14, DENND4C, H2BC12L, TTC24, AHNAK, BCL2L13, THPO, LRRCC1, RASSF1, MINDY4, IGF2, CCNDBP1, GATA3, KRT82, IFNGR1, CSK, COG8,
SMIM20, PCP4L1, NBPF26, NOTCH2NLC, MAP3K4-AS1, EPG5, SMCO2, CRTAC1, ACKR5, SPRTN, ARSH, SLC26A4, TTC34, RCVRN, UQCC1, PDE4A, DNAJA4, ADRA1B, CTSW, FLG2, CNTNAP1, VMAC, RNF222, PYGO2, MS4A3,
TNFAIP2, PLEKHG4, AFF2, SEMA3E, XDH, RHOD, SNRPG, MED23, ENPP3, MKNK2, RXYLT1, KIAA1217, ZNF787, ZNF273, BCAT2, ANKRD31, ADAMTSL3, LYPD6B, SAMD8, SOHLH1, BDKRB1, PNPLA4, DPT, MAPK6, CEACAM4,
GUCY2C, HELZ2, HTR6, OR10W1, PAXX, ABAT, AGER, PLXNA3, RFC2, CEACAM8, PDE6H, TDO2, PRAMEF6, DDX20, ELMOD2, CDCA4, LYZL6, TYROBP, PCDHB16, SPMIP11, PRAMEF4, CDA, GRM7, SMARCD1, ARPIN-AP3S2,
SEC14L3, PLEKHG3, JPH3, KRT76, CA1, MRPL13, MYSM1, TRIM14, GTSE1, INIP, IQCF6, CELSR3, PIM3, OTULIN-DT, NHLH1, STK17B, SPRR1A, ASPSCR1, GKAP1, MRPL23, RTCB, RAB20, SF3B5, DPYSL3, CAPZB,
ERCC6L, MED4, RANGAP1, KLK11, TMEM121B, OR1S2, SPATS2, KCNH6, SYT2, PCDHGA12, H4C7, CENPW, RNF183, DLL4, ATP6V0E2, ARF5, FBP1, HEBP1, DYNLT1, CLRN1, TOP2B, YWHAZ, EPRS1, NBPF6, KLHL38,
CELA3B, SELENOK, DMTF1, GGTLC3, PPP2R2C, CD8B2, GAN, INTS4, DMXL2, AMY2A, CLEC18C, ZFY, TNS4, RGS9BP, LIPJ, FBXW12, PRDM7, SLC25A21, HLA-DQB2, STK26, GOLGA6D, GOLGA6B, MYF5, SCARA3, EGR2,
IL18BP, VPREB1, CEACAM18, XRCC3, ZFYVE21, H3-4, TCAP, REEP1, TRIM33, KDSR, ZNF30, CACNG5, SAFB, EIF3H, PEAK3, DALRD3, MYL3, ZNF564, MAGEA6, METTL27, NDUFC2, GLOD4, MRM3, SSR4, BTN2A1,
OR9A4, PCDHA11, COXFA4, ITGBL1, CFAP46, OVCA2, SKA1, CXCL10, CCNI, GMPPB, APOD, PMFBP1, SIMC1, DUSP12, GZMH, ADM, NCKAP1L, CTSE, UBXN6, DEFB130A, DEFB130B, COL7A1, LRRC74A, ANGEL1, FAM156A,
ACTL6B, MCHR1, SND1, ZNF678, CCDC116, SLC2A11, TOR4A, ICA1, S100A9, OR2Z1, CPT1B, CORO2B, TLR8, FCRLA, KCTD11, KPNB1, LRP1B, SPACDR, GASK1A, HNRNPA1L3, PDSS2, XAGE2, CRB2, POLR3D, CEP131,
OR9Q1, EVL, TMEM63B, LRP12, ZNF223, RERGL, EDDM3A, CABLES1, CCL4L2, TEX53, ASPA, FA2H, CCDC191, ZNF792, NUDT8, VWDE, TMEM242, TECTB, KRTAP5-11, TTC12, KDM6B, PRR30, ASPRV1, S100A12, C5AR1,
GDPD4, TBC1D21, TMPRSS3, NDUFA2, TMEM101, CCDC88B, MAP4K5, NTM, CCRL2, KLHL5, PCCB, SERPINA1, CEP95, DYNC1I1, SMARCD3, GNPDA1, TNFRSF4, OR6K2, NBPF10, IL13RA1, PPP1R35, BPIFB6, ULBP2, MAGEA11, TMEM210,
IFIH1, ZBTB42, ACD, PNMA3, UXT, DGKA, OR11H2, GTF2H5, RAB22A, SSUH2, OR51M1, LSMEM2, CCAR2, POLR3A, ATP13A4, ACKR1, PTGIS, SLC9A8, SGTA, NCOR1, SHANK2, AACS, BLTP3A, WDFY2, RGS11,
MTHFD2L, CLEC3B, RAB35, PRDX3, SPRR1B, HID1, OR2V1, WAS, ACSS1, KRT7, STIM1, PEDS1, FAXC, ATP6V1C1, WBP2NL, EMC4, PKHD1L1, TMEM89, PRDM5, MPP2, ARHGEF10, FCN2, SLC24A4, PTGES2, NUP160,
OR52B4, FAM8A1, CHRFAM7A, ENO2, SLC26A5, COPB1, ADAM11, RRAD, SYNGR4, TMEM143, HLA-DOB, HCN2, GPR160, IFNA21, GLS2, GPR83, CPHXL2, PDE12, HDAC11, MTHFR, SLC49A4, SPINK1, TZMP1, OTULINL, ZNF57,
LY6G5B, COPS2, TK1, AFMID, STRC, KLF11, SLC9B1, ATP5ME, CCDC28A, ITIH4, KRT35, SRD5A2, LIN28A, ACOT13, TDP2, TEP1, CACNG4, C1QTNF4, OR8K1, TMPRSS2, NQO2, BOLA3, OSCAR, NDUFA3, PSG4,
RNF14, CTRB2, RBM47, ALDH4A1, HSPB7, HTATSF1, OR9I1, VWA5A, ZNF692, LMO7, DRC5, OR56A5, CCDC125, VPS13A, CDK9, HS6ST2, TIPE2, TNFAIP8L2-SCNM1, GOLGA6L7, NPBWR2, C1D, AXL, TRMT1L, SCN2A, ZNG1A,
MTURN, EFNA4, EFNA4-EFNA3, OR5I1, KCTD17, INPP5B, MPHOSPH10, MCEE, KIF19, RBM38, YJEFN3, CCL16, AP5Z1, CLEC2D, KITLG, ZNF546, ZPBP2, UBL7, ZFYVE9, DPPA3, APOB, NCR2, ETV4, GNGT1, RABGAP1L,
RRP8, ILK, OR1J1, TNFAIP8, OR4C3, SKAP1, CTDSP2, BTC, GNA15, TSPAN32, ZFP37, AARD, RGPD1, GPX5, CIMAP1D, USP3, REDIC1, NMS, SIGIRR, MMP1, ARX, SLC2A13, CAMK1, ATP5IF1, SLFNL1,
PHTF1, SLC25A23, OR2A4, PCDHB6, ITPR2, CEACAM21, HIF1A, OR11G2, STAT1, FMNL1-AS1, LYPD3, SOD2, ACP2, NEDD1, CISH, MAPKAPK3, RALB, XPNPEP3, NAXD, SIGLEC9, GALR1, C2CD4B, HYDIN, EIF3D, PZP,
KIAA0930, SHOX2, LIMK1, INAFM1, TUBA3C, CROCC, OR5AR1, LGALS9C, LIN9, ANKRD27, LY86, PNMA8C, AGGF1, OLA1, ZNF658, CENPL, FAM171A1, DOK5, GALNTL6, LRGUK, RAC2, PPA2, TMEM276-ZFTRAF1, DEFA3, IPO13,
SNX19, ALDH3B1, PLIN5, LRRC14B, MEIG1, DOK3, GDNF, CEP192, NBAS, MTPN, SIDT2, PKP3, VPS53, ALOX12B, FASN, TAAR5, IGFL3, OR8S1, NTNG2, RUFY4, NRBF2, CD5L, SEPTIN7, ELP5, TAF1L,
TBC1D26, NFU1, GAL3ST3, SBSN, ALDH2, FRRS1, RALGPS2, HMGCS2, SCGB1D1, HSPA5, GREM2, ANKRD44, TMEM202, NEUROD2, ABRA, EEF1D, ACR, SLC68A1, NUP62CL, DNAAF6, AMN1, IRF9, SBNO1, LRPAP1, PNMA8A,
AMOTL1, ZMIZ2, PLA2G15, SLC30A1, PIGQ, NHLRC4, SYNGR1, PERM1, PPFIBP1, ARHGDIB, STK35, SCAPER, FAM221A, CRY1, MYH7, CEACAM5, GLOD5, TMEM44, KCNS1, PAQR6, ATF5, CKLF, TK2, CKLF-CMTM1, CLSTN2,
ANKDD1A, C1QC, SLAMF8, SFXN4, PSMB11, SMARCA4, ZNRF2, MFAP2, CCNJ, PIK3C2B, LRRC72, PLEKHO2, FRMPD1, AWAT2, CLCF1, RSPH10B, GYPE, AEBP2, GHR, NIPSNAP3A, WAPL, CRCT1, HEATR9, ZFYVE16, GGA1,
KHDRBS3, BCO1, H3C13, CD37, LRCH4, WNT3, WNT9B, IGSF5, CEP295NL, EIF2S3B, NCSTN, COPA, BCAP31, TCL1B, XAB2, TMF1, TMEM255B, S100A7, ATP1A2, NPIPA3, SLC25A34, HAL, CDC42EP1, CFAP65, STX6,
CDH15, PCDHA6, FGFR3, CHST11, PRKCZ, SPATA7, MMADHC, CPB2, NIBAN1, ZNF335, POM121C, KRT74, NIPAL3, LPIN3, CCR5, TEDDM1, NR2C1, BMP2K, STAT6, CALB1, RGS8, KRTAP12-1, OR4B1, ZER1, OR1D5,
LOC107987479, STEAP4, RAPGEF6, RGPD4, POLDIP2, HSD3B1, SHISAL2A, RBKS, TGIF1, LRRFIP2, WDR55, NBPF4, ABCB5, POM121, SPATC1, POLR2F, PANK1, CPT1A, FCHO2, DNAI1, GARIN5B, NEU3, RTN4, FKBP2, EAPP,
UBN2, FTO, ZDHHC11, SPATA21, GAGE12C, GAGE1, GAGE13, GAGE12H, GAGE12D, GAGE12E, GAGE12F, GAGE12G, GAGE2A, MIB1, ATP8A1, ARHGEF35, SALL4, REG3A, PPARA, HES3, CARD9, PAQR8, ECPAS, SF3B1, MPP7,
TRPM2, ZNF329, FASTKD3, SHD, LIN7B, TMT1B, GAGE10, DDIT4L, CHST14, H2AP, IL1R1, PEX5, RINT1, KIAA0753, TXNDC17, WSB2, HSFX2, HIGD2A, GLI4, CETN3, OR2AG1, KANK4, MOB4, NPR1, NEFH,
ADGRG3, KRT23, ZNF559, CLIP3, ZNF257, MYOM3, CST2, ZSCAN10, VSIG2, DNAJB11, MTA1, PIK3CB, CDC5L, TBC1D3G, DUT-AS1, GBP6, LCE3D, KRT10, ZNF552, GPRC5B, COX7A2L, XBP1, POLDIP3, ZNF717, NUDT2,
LSM10, POPDC1, STK16, GLB1L, BCAN, LMOD3, PDZRN4, AP1S1, MRPS15, CEP70, APBB2, FERD3L, TIMP3, ASB15, AQP8, TBX18, FAM227A, CBY1, TENM3, NRBP2, NCAPG, TRMT10A, MTTP, BCL2L2, ERCC2,
XCR1, CCDC148, PKP4, TRO, PSMB5, ARL6IP1, ZNF48, TUBB4A, GALNS, QRSL1, RTN4IP1, SKAP2, TRIM29, PRAMEF26, SMIM38, SULT2A1, DARS2, GSX2, ODR4, PPP1R3A, CPEB2, RAI14, EXTL1, UCN, PRKRIP1,
NPFFR1, TRIT1, GIMAP2, PLEKHM2, LINC02210-CRHR1, PCNX4, PPARD, OR52E8, OR52E6, NEU4, RTP2, HAPLN3, SPRED3, GGN, PRKAR1A, BPIFA1, CCDC167, SYT13, BBC3, TMEM252, NUDT16, FAAP20, LY6K, NCAPH2, POLR2C,
PATE3, GPR179, FCRL4, MEPCE, USP17L7, DPYSL5, ERCC6, BCLAF3, TRIM32, PACSIN2, MPHOSPH9, TIMP4, LTBP1, ALKBH7, NKX6-2, CDC45, CAMK2B, ZNF35, RXRB, LENG1, MYG1, SPATA16, MRAP2, AMBN, ZNF142,
CARTPT, SLC7A3, RNASE11, SAMD4A, GRIN2C, GOLT1A, HLF, RNASET2, NPRL3, CBLN3, TREM1, ZNF763, IL17C, CIRBP, CCDC134, LGALSL, RAPSN, SACK1A, GYG1, MAGEA1, KYAT1, SEC13, LIME1, TADA2B, BCL2L2-PABPN1,
CNKSR1, DNMT3L, TMEM115, ARL13A, KCNQ5, NR5A1, DCANP1, APOL4, CCL17, ATM, KDM2B, CITED1, KRTAP4-12, DRC11L, MIPEP, PMAIP1, UCP3, RHOA, ZNF555, RDH5, RNF157, WDR47, ZNF234, TEX38, CERS6,
WNT5B, SPI1, LPAR4, DUS3L, KLF14, RUNX1T1, ECRG4, ARF4, NAPSA, PAQR5, TMEM14A, FAM185A, ODAD2, CSAG3, LRRC59, ZNF79, NHP2, DEFB115, URM1, DCTPP1, LDLR, MOAP1, MYH13, ENKD1, OR6B2,
SLC45A2, DDX4, SMCP, IFNL4, NAALADL1, SACK1C, ARAP3, ARMC10, ROM1, IPO5, MYH15, CCDC174, IL3, RAB33B, RAB7A, PRR29, GPR108, TRIP10, CHRNA5, AZIN2, ZCWPW2, BID, SMCR8, SLC32A1, KLHDC7A,
H2AC11, APOL2, JAGN1, ACTL9, EPB41L4A, TNFSF18, ABTB1, VDAC2, CHRNB1, ADIPOR2, EREG, BTBD19, ATL1, OR4D1, ITGB1BP2, PAX1, KRTAP21-2, ACTL7A, SLC25A10, GALNT10, GPSM3, PHLDA2, CAMKK2, KIFBP, KCNJ18,
RPL3L, BEST1, LRIG2, OXT, DEGS1, VRK1, OSBPL8, PANK2, COX15, KARS1, EGR4, NSUN7, MIB2, CDC20, USF3, HMMR, NUDCD2, CAND2, TMEM107, SLC25A22, CRMP1, F2RL3, CRADD, VPS36, GLT1D1,
NEK2, IFT56, KLHL24, CYP4V2, BLID, KANK1, CPHXL, ATP5MC1, GIPC3, MRPL3, DMAP1, RASL10B, SPICP3, TRPM6, LTK, EDN2, TMEM120B, RIC8A, BET1L, GDPD2, TMEM67, MIURF, KRT78, TMPRSS4, LINC02268,
FKBP1A, MAPT, PPP1R21, ZNF511, TNP2, METAP1, GARRE1, KCTD8, MRGPRX2, GSTA3, LCE2D, GLI1, SPRR2D, SLC39A4, POU3F4, UBD, CPPED1, R3HDM1, NDUFB11, BLM, WASL-DT, DNAH7, PLEKHF1, PTGDR, NDUFS5,
OPRD1, MDFIC2, SDC4, TOM1, HNRNPCL4, PAGE1, CDKN1B, CLDN2, NEURL2, KCNMB4, SESN2, SLITRK5, CRYBA2, COX6C, MSANTD4, PGM1, CFAP47, TBX6, CAPN8, GDA, FCRL3, UNC13B, MPO, SMTNL1, SLC2A8,
C1QTNF9, LRCOL1, WFIKKN2, TBKBP1, IL21, RFX7, RHCG, PACRG, DGAT1, CORIN, ATXN3, CTPS2, MTMR7, CPEB3, TAS2R31, HMGB1, ITPKC, TNIP1, AGRP, AIRE, OR52A1, MS4A10, ACSM2A, PKD1L3, TRAPPC2,
IGDCC4, ALPK3, LTA4H, BROX, PIP4K2C, P2RX7, GNLY, HSP90AB1, NFYA, FFAR1, SCAND1, UVRAG, TMOD4, CITED2, OSBPL7, CCDC197, ETS2, CCDC24, MAPRE3, FANCM, LLGL1, OAS2, BCAM, ANO1, GNL1,
PCMTD2, PMM2, COL9A1, IRAK1, PTPN20, ZSCAN20, SPATA31C2, OR8I2, MCF2L2, POMGNT2, ARHGAP20, TMEM140, MYEOV, LCE7A, NSG2, ACBD3, CUEDC2, LRRC8E, IFNA8, VAX2, ADGRA2, SLC1A1, MAGOHB, OR5P2, IL17RC,
ACO2, TRIM31, TCP11, LILRA6, PDXDC1, ATAD2, ZCCHC17, SNRNP40, ANKRD45, AP2M1, PREX2, SMAD3, SAPCD1, GRM1, PTPN2, PDLIM2, RAB6D, WDR41, COQ2, P4HA2, PPL, TMEM52B, CROT, ITGA8, POU2AF1,
UCK1, PFKM, HTR2A, MAN2C1, AGBL5, DEFB123, ASAH2, ALPL, ANKRD6, ARSG, LCMT1, IRAK4, EDAR, SPAG4, MPV17L, TTLL13, SLPI, CNGA3, ANKRD10, ZAR1, PHC3, SNX12, TESC, BPTF, CD300E,
MTMR10, MYLK, CLU, CAPN11, SIRAL2, BOD1L2, TRIM66, SPTLC3, SGIP1, USP46, ZNF516, USPL1, MYH10, CALML3, KCNH8, LMNA, ACY3, PRR5L, BTBD6, USHBP1, PRDM2, PHF11, TP53I13, HNRNPH1, SGTB,
PRSS35, CT47B1, PADI4, TRPC5OS, TSLIG3A, ALDH1B1, DAZAP1, MT1X, AKAP9, CHUK, MEFV, SLIT3, DAPK2, POT1, PRKD1, RAB11A, RASD2, AHCYL2, CHMP1A, SPATA33, KRTAP24-1, IL17RA, STAC, EFCAB11, CLCN5,
COX4I1, TFPI, GTF2H2, CCDC179, TCP11L1, SLC4A5, PER1, SCNN1G, ATXN10, LIPT2-AS1, RAD21L1, CCDC184, GALNT5, TSPAN12, KRTAP1-3, CCDC85B, ITGA10, INTS7, DTL, HEPN1, TNFSF8, WDR77, LIF, PRELID3B, OR51G2,
PKD1L1, ZDHHC4, GRM6, TAS2R38, TUBB2A, CXCR1, SMPD1, C2CD2L, CASQ1, MEST, SEPTIN9, BIN3, RAB30, SLC16A11, MYL12B, KCMF1, SMPD3, TCF23, PPP1R10, ZNF814, AMACR, IFNA4, IFNA10, MC3R, ZNF280A,
MIDEAS, KANSL3, FER1L5, HR, MSH6, ZNF793, TNFSF12, TNFSF12-TNFSF13, IL22RA1, HGSNAT, CLDN17, ACAD11, NALF2, ZSWIM5, ENPP6, OR2T4, GPHB5, SNAP47, FCF1, AREL1, ANKDD1B, NFAM1, KRTAP12-4, SH3TC1, S1PR1
